Cell type: Astrocytes, Brain
Species: Homo sapiens
Database: singleCellBase
Subtypes: Cluster_1; Cluster_2; Cluster_3; Cluster_4; Cluster_5; Cluster_6; Astroglia astrocytes; Mature astrocytes
Papers: Organoid single-cell genomic atlas uncoversHuman-specific features of brain development | Fusion of Regionally Specified hPSC-Derived Organoids Models Human Brain Development and Interneuron Migration | Effects of 3D culturing conditions on the transcriptomic profile of stem-cell-derived neurons | De novo gene signature identification from single-cell RNA-seq with hierarchical Poisson factorization | Single-cell transcriptomic analysis of Alzheimer's disease
Tissue: Brain

Markers, PMID 31619793 (3):
- AQP4 (aquaporin 4)
- GFAP (glial fibrillary acidic protein)
- S100B (S100 calcium binding protein B)

Markers, PMID 28757360 (2):
- GFAP (glial fibrillary acidic protein)
- S100B (S100 calcium binding protein B)

Markers, PMID 30271673 (8):
SOX9, AGT, ALDH1L1, AQP4, S100B, GFAP, SLC1A3, VIM

Markers, PMID 30796088 (3):
SPARCL1, ALDOC, CLU

Markers, PMID 31042697 (2):
GFAP AQP4

Markers, PMID 31042697 (2):
AQP4, GFAP

Markers, PMID 31097668 (6):
- CLDN5 (claudin 5)
- GFAP (glial fibrillary acidic protein)
- PDGFRA (platelet derived growth factor receptor alpha)
- PLP1 (proteolipid protein 1)
- PTPRC (protein tyrosine phosphatase receptor type C)
- SLC1A2 (solute carrier family 1 member 2)

Markers, PMID 31168097 (2):
GFAP, S100B

Markers, PMID 31316211 (1):
- AQP4 (aquaporin 4)

Markers, PMID 31399126 (5):
- EDNRB (endothelin receptor type B)
- ETNPPL (ethanolamine-phosphate phospho-lyase)
- F3 (coagulation factor III, tissue factor)
- GJA1 (gap junction protein alpha 1)
- SLC1A2 (solute carrier family 1 member 2)

Markers, PMID 31554641 (3):
GFAP, ALDOC, AQP4

Markers, PMID 32051547 (3):
- GFAP (glial fibrillary acidic protein)
- GLUL (glutamate-ammonia ligase)
- HES1 (hes family bHLH transcription factor 1)

Markers, PMID 32070434 (38):
TTYH1 DDX17 PON2 ATP1A2 FGFR3 MT2A SPARCL1 GLUL ADGRV1 SFXN5 SLC1A3 EMX2 MT3 MT1G APOE HIF3A NTRK2 SLC1A2 DST GFAP NTM TUBB2B MT1M FAM171B PTGDS
AQP4 ATP1B2 NEAT1 CST3 GJA1 NDRG2 CLU COL5A3 MT1E CPE MT1F MIR9-1HG CKB

Markers, PMID 32070434 (18):
MT1X, FAM171B, GJB6, TKT, MT1E, CLU, CPE, FTL, MT1G, EPHX1, MT2A, RGCC, EGLN3, NUPR1, MT1M, TPD52L1, MT1F, MT3

Markers, PMID 32070434 (17):
- ATP1B1 (ATPase Na+/K+ transporting subunit beta 1)
- CALM1 (calmodulin 1)
- CCK (cholecystokinin)
- CRYAB (crystallin alpha B)
- EEF1A1 (eukaryotic translation elongation factor 1 alpha 1)
- EIF1 (eukaryotic translation initiation factor 1)
- GPM6B (glycoprotein M6B)
- HSP90AA1 (heat shock protein 90 alpha family class A member 1)
- HSP90AB1 (heat shock protein 90 alpha family class B member 1)
- HSPA1A (heat shock protein family A (Hsp70) member 1A)
- HSPB1 (heat shock protein family B (small) member 1)
- MAP1A (microtubule associated protein 1A)
- MTATP6P1 (MT-ATP6 pseudogene 1)
- NRGN (neurogranin)
- TMSB4X (thymosin beta 4 X-linked)
- UBC (ubiquitin C)
- VAMP2 (vesicle associated membrane protein 2)

Markers, PMID 32070434 (27):
- AC007325.2
- ADGRV1 (adhesion G protein-coupled receptor V1)
- CIRBP (cold inducible RNA binding protein)
- COL5A3 (collagen type V alpha 3 chain)
- DRC11 (dynein regulatory complex subunit 11)
- DST (dystonin)
- FGFR3 (fibroblast growth factor receptor 3)
- LCNL1 (lipocalin like 1)
- LUC7L3 (LUC7 like 3 pre-mRNA splicing factor)
- MACF1 (microtubule actin crosslinking factor 1)
- MFGE8 (milk fat globule EGF and factor V/VIII domain containing)
- MIAT (myocardial infarction associated transcript)
- MIR9-1HG (MIR9-1 host gene)
- MTSS2 (MTSS I-BAR domain containing 2)
- NCAN (neurocan)
- NDRG2 (NDRG family member 2)
- NPIPB3 (nuclear pore complex interacting protein family member B3)
- NPIPB5 (nuclear pore complex interacting protein family member B5)
- NTM (neurotrimin)
- PDGFRB (platelet derived growth factor receptor beta)
- PLXNB1 (plexin B1)
- SFXN5 (sideroflexin 5)
- SLC1A2 (solute carrier family 1 member 2)
- SNRNP70 (small nuclear ribonucleoprotein U1 subunit 70)
- SON (SON DNA and RNA binding protein)
- SRRM2 (serine/arginine repetitive matrix 2)
- T8L

Markers, PMID 32070434 (23):
- ACADVL (acyl-CoA dehydrogenase very long chain)
- ACSL6 (acyl-CoA synthetase long chain family member 6)
- ACSS1 (acyl-CoA synthetase short chain family member 1)
- ADGRB1 (adhesion G protein-coupled receptor B1)
- ADGRB3-DT (ADGRB3 divergent transcript)
- ADGRG1 (adhesion G protein-coupled receptor G1)
- ANKDD1A (ankyrin repeat and death domain containing 1A)
- ATP1A2 (ATPase Na+/K+ transporting subunit alpha 2)
- ATP1B2 (ATPase Na+/K+ transporting subunit beta 2)
- CAPN2 (calpain 2)
- CARMIL1 (capping protein regulator and myosin 1 linker 1)
- COL16A1 (collagen type XVI alpha 1 chain)
- FNBP1 (formin binding protein 1)
- GABBR1 (gamma-aminobutyric acid type B receptor subunit 1)
- GOLGA8B (golgin A8 family member B)
- LGI4 (leucine rich repeat LGI family member 4)
- LSAMP (limbic system associated membrane protein)
- MICALL2 (MICAL like 2)
- NPIPB12 (nuclear pore complex interacting protein family member B12)
- PRDM16-DT (PRDM16 divergent transcript)
- R5-8S5
- R5-8SN5
- SYNE1 (spectrin repeat containing nuclear envelope protein 1)

Markers, PMID 32070434 (31):
- GAN (gigaxonin)
- MAP1B (microtubule associated protein 1B)
- CALM2 (calmodulin 2)
- ITM2C (integral membrane protein 2C)
- PCSK1N (proprotein convertase subtilisin/kexin type 1 inhibitor)
- R5-8SN1
- HNRNPL (heterogeneous nuclear ribonucleoprotein L)
- TNIK (TRAF2 and NCK interacting kinase)
- SLC1A3 (solute carrier family 1 member 3)
- SP25
- APOE (apolipoprotein E)
- GLUL (glutamate-ammonia ligase)
- CKB (creatine kinase B)
- HES4 (hes family bHLH transcription factor 4)
- TOB1 (transducer of ERBB2, 1)
- BEX1 (brain expressed X-linked 1)
- SLITRK2 (SLIT and NTRK like family member 2)
- PTN (pleiotrophin)
- DDX17 (DEAD-box helicase 17)
- ACTB (actin beta)
- TUBB2A (tubulin beta 2A class IIa)
- SDC4 (syndecan 4)
- WIF1 (Wnt inhibitory factor 1)
- TTYH1 (tweety family member 1)
- PON2 (paraoxonase 2)
- IGFBP7 (insulin like growth factor binding protein 7)
- RBM6 (RNA binding motif protein 6)
- TMSB10 (thymosin beta 10)
- CXCL14 (C-X-C motif chemokine ligand 14)
- F3 (coagulation factor III, tissue factor)
- AC092535.1

Markers, PMID 32070434 (27):
PLP1 SP100 HIF3A BCL6 CEBPD HNRNPH1 SAT1 SORBS1 ALAT1 TSC22D1 RASD1 PRKCA NEAT1 PRRG3 HSPA1B GFAP CHI3L1 FP236383.2 ETNPPL ITGB8 COL6A3 HILPDA MIR570HG SLC14A1 ANKRD36B
DST PCDH9

Markers, PMID 32070434 (38):
ADGRV1, APOE, AQP4, ATP1A2, ATP1B2, CKB, CLU, COL5A3, CPE, CST3, DDX17, DST, EMX2, FAM171B, FGFR3, GFAP, GJA1, GLUL, HIF3A, MIR9-1HG, MT1E, MT1F, MT1G, MT1M, MT2A,
MT3, NDRG2, NEAT1, NTM, NTRK2, PON2, PTGDS, SFXN5, SLC1A2, SLC1A3, SPARCL1, TTYH1, TUBB2B

Markers, PMID 32070434 (18):
- CLU (clusterin)
- CPE (carboxypeptidase E)
- EGLN3 (egl-9 family hypoxia inducible factor 3)
- EPHX1 (epoxide hydrolase 1)
- FAM171B (family with sequence similarity 171 member B)
- FTL (ferritin light chain)
- GJB6 (gap junction protein beta 6)
- MT1E (metallothionein 1E)
- MT1F (metallothionein 1F)
- MT1G (metallothionein 1G)
- MT1M (metallothionein 1M)
- MT1X (metallothionein 1X)
- MT2A (metallothionein 2A)
- MT3 (metallothionein 3)
- NUPR1 (nuclear protein 1, transcriptional regulator)
- RGCC (regulator of cell cycle)
- TKT (transketolase)
- TPD52L1 (TPD52 like 1)

Markers, PMID 32070434 (17):
- HSP90AB1 (heat shock protein 90 alpha family class B member 1)
- MTATP6P1 (MT-ATP6 pseudogene 1)
- TMSB4X (thymosin beta 4 X-linked)
- VAMP2 (vesicle associated membrane protein 2)
- HSPB1 (heat shock protein family B (small) member 1)
- CRYAB (crystallin alpha B)
- GPM6B (glycoprotein M6B)
- ATP1B1 (ATPase Na+/K+ transporting subunit beta 1)
- CCK (cholecystokinin)
- NRGN (neurogranin)
- MAP1A (microtubule associated protein 1A)
- EEF1A1 (eukaryotic translation elongation factor 1 alpha 1)
- HSP90AA1 (heat shock protein 90 alpha family class A member 1)
- CALM1 (calmodulin 1)
- UBC (ubiquitin C)
- HSPA1A (heat shock protein family A (Hsp70) member 1A)
- EIF1 (eukaryotic translation initiation factor 1)

Markers, PMID 32070434 (27):
PDGFRB, FGFR3, LCNL1, NPIPB3, SLC1A2, NCAN, ADGRV1, SNRNP70, MIR9-1HG, DRC11, MIAT, SRRM2, SFXN5, MTSS2, CIRBP, MFGE8, AC007325.2, SON, NDRG2, NTM, T8L, MACF1, LUC7L3, COL5A3, PLXNB1,
DST, NPIPB5

Markers, PMID 32070434 (23):
ACADVL, R5-8S5, ADGRB3-DT, ADGRG1, ATP1B2, COL16A1, CAPN2, ADGRB1, ATP1A2, FNBP1, CARMIL1, MICALL2, LGI4, R5-8SN5, GABBR1, ACSS1, ANKDD1A, LSAMP, NPIPB12, SYNE1, PRDM16-DT, ACSL6, GOLGA8B

Markers, PMID 32070434 (31):
- AC092535.1
- ACTB (actin beta)
- APOE (apolipoprotein E)
- BEX1 (brain expressed X-linked 1)
- CALM2 (calmodulin 2)
- CKB (creatine kinase B)
- CXCL14 (C-X-C motif chemokine ligand 14)
- DDX17 (DEAD-box helicase 17)
- F3 (coagulation factor III, tissue factor)
- GAN (gigaxonin)
- GLUL (glutamate-ammonia ligase)
- HES4 (hes family bHLH transcription factor 4)
- HNRNPL (heterogeneous nuclear ribonucleoprotein L)
- IGFBP7 (insulin like growth factor binding protein 7)
- ITM2C (integral membrane protein 2C)
- MAP1B (microtubule associated protein 1B)
- PCSK1N (proprotein convertase subtilisin/kexin type 1 inhibitor)
- PON2 (paraoxonase 2)
- PTN (pleiotrophin)
- R5-8SN1
- RBM6 (RNA binding motif protein 6)
- SDC4 (syndecan 4)
- SLC1A3 (solute carrier family 1 member 3)
- SLITRK2 (SLIT and NTRK like family member 2)
- SP25
- TMSB10 (thymosin beta 10)
- TNIK (TRAF2 and NCK interacting kinase)
- TOB1 (transducer of ERBB2, 1)
- TTYH1 (tweety family member 1)
- TUBB2A (tubulin beta 2A class IIa)
- WIF1 (Wnt inhibitory factor 1)

Markers, PMID 32070434 (27):
ALAT1, ANKRD36B, BCL6, CEBPD, CHI3L1, COL6A3, DST, ETNPPL, FP236383.2, GFAP, HIF3A, HILPDA, HNRNPH1, HSPA1B, ITGB8, MIR570HG, NEAT1, PCDH9, PLP1, PRKCA, PRRG3, RASD1, SAT1, SLC14A1, SORBS1,
SP100, TSC22D1

Markers, PMID 32142123 (4):
ALDH1L1, GFAP, SLC1A2, SLC4A4

Markers, PMID 32253265 (2):
- APOE (apolipoprotein E)
- GFAP (glial fibrillary acidic protein)

Markers, PMID 32303588 (1):
GFAP

Markers, PMID 32303588 (1):
- S100B (S100 calcium binding protein B)

Markers, PMID 32424074 (31):
- ADGRV1 (adhesion G protein-coupled receptor V1)
- AGT (angiotensinogen)
- APOE (apolipoprotein E)
- AQP4 (aquaporin 4)
- ATP1A4 (ATPase Na+/K+ transporting subunit alpha 4)
- CLU (clusterin)
- COL5A3 (collagen type V alpha 3 chain)
- CST3 (cystatin C)
- EMX2 (empty spiracles homeobox 2)
- FGFR3 (fibroblast growth factor receptor 3)
- GFAP (glial fibrillary acidic protein)
- GJA1 (gap junction protein alpha 1)
- HES1 (hes family bHLH transcription factor 1)
- HLA-DRA (major histocompatibility complex, class II, DR alpha)
- LGI4 (leucine rich repeat LGI family member 4)
- MBP (myelin basic protein)
- MT1F (metallothionein 1F)
- MT3 (metallothionein 3)
- NDRG2 (NDRG family member 2)
- NEUROD1 (neuronal differentiation 1)
- PCP4 (Purkinje cell protein 4)
- PDGFRA (platelet derived growth factor receptor alpha)
- PTPRZ1 (protein tyrosine phosphatase receptor type Z1)
- RELN (reelin)
- RGCC (regulator of cell cycle)
- SLC17A7 (solute carrier family 17 member 7)
- SLC1A2 (solute carrier family 1 member 2)
- SLC1A3 (solute carrier family 1 member 3)
- SOX2 (SRY-box transcription factor 2)
- SPARCL1 (SPARC like 1)
- TIAM1 (TIAM Rac1 associated GEF 1)

Markers, PMID 32632204 (2):
GJA1 S100B

Markers, PMID 32702314 (6):
ADGRV1, ALDH1L1, AQP4, CLU, GFAP, SLC1A2

Markers, PMID 32961131 (7):
- AQP4 (aquaporin 4)
- CST3 (cystatin C)
- GFAP (glial fibrillary acidic protein)
- GMNN (geminin DNA replication inhibitor)
- MLC1 (modulator of VRAC current 1)
- PAX6 (paired box 6)
- TOP2A (DNA topoisomerase II alpha)

Markers, PMID 32976764 (4):
AGT, AQP4, GFAP, S100B

Markers, PMID 32989152 (4):
ADGRV1 AQP4 GPC5 RYR3

Markers, PMID 33298176 (2):
- AQP4 (aquaporin 4)
- SLC1A2 (solute carrier family 1 member 2)
